microRNA set: FLNB-AS1
Species: Homo sapiens
Database: miEAA, NPInter mature

microRNAs (4):
- hsa-miR-106a-3p
- hsa-miR-370-3p
- hsa-miR-6893-3p
- hsa-miR-876-5p
